# Bladder Exstrophy

Organism: Homo sapiens
Source: Enrichr library PhenGenI Association 2021
Set type: genes mapped to variants associated with a trait
Resource: https://www.ncbi.nlm.nih.gov/gap/phegeni

Genes (36):
- PARM1 (prostate androgen-regulated mucin-like protein 1)
- ADGRB3 (adhesion G protein-coupled receptor B3)
- MEGF6 (multiple EGF like domains 6)
- TFDP1P1 (TFDP1 pseudogene 1)
- CCDC15 (coiled-coil domain containing 15)
- MIR1252 (microRNA 1252)
- RPS26P13 (ribosomal protein S26 pseudogene 13)
- LINC01243 (long independently transcribed non-coding RNA 1243)
- NCKAP5 (NCK associated protein 5)
- HMGB3P23 (high mobility group box 3 pseudogene 23)
- CELSR1 (cadherin EGF LAG seven-pass G-type receptor 1)
- MIR6774 (microRNA 6774)
- LINC01082 (long independently transcribed non-coding RNA 1082)
- RCHY1 (ring finger and CHY zinc finger domain containing 1)
- RNA5SP208 (RNA, 5S ribosomal pseudogene 208)
- SMOC2 (SPARC related modular calcium binding 2)
- SYT1 (synaptotagmin 1)
- RPL9 (ribosomal protein L9)
- SRIP1 (sorcin pseudogene 1)
- OR7E109P (olfactory receptor family 7 subfamily E member 109 pseudogene)
- SLC35F1 (solute carrier family 35 member F1)
- CREB5 (cAMP responsive element binding protein 5)
- PREX2 (phosphatidylinositol-3,4,5-trisphosphate dependent Rac exchange factor 2)
- HMGB1P47 (high mobility group box 1 pseudogene 47)
- EEF1A1P14 (eukaryotic translation elongation factor 1 alpha 1 pseudogene 14)
- ZMAT4 (zinc finger matrin-type 4)
- MIR548AG1 (microRNA 548ag-1)
- DIRAS2 (DIRAS family GTPase 2)
- MROH9 (maestro heat like repeat family member 9)
- LIAS (lipoic acid synthetase)
- FLJ31662
- KCNT2 (potassium sodium-activated channel subfamily T member 2)
- NUS1 (NUS1 dehydrodolichyl diphosphate synthase subunit)
- KATNBL1P4 (katanin regulatory subunit B1 like 1 pseudogene 4)
- UBE2WP1 (ubiquitin conjugating enzyme E2 W pseudogene 1)
- TCIM (transcriptional and immune response regulator)
